# arrb1

Organism: Homo sapiens
Source: Harmonizome dataset GeneRIF Biological Term Annotations
Set type: biological term
Association: gene-biological term associations from literature-supported statements describing functions of genes
Measurement: association by literature curation

arrestin, beta 1. Members of arrestin/beta-arrestin protein family are thought to participate in agonist-mediated desensitization of G-protein-coupled receptors and cause specific dampening of cellular responses to stimuli such as hormones, neurotransmitters, or sensory signals. Arrestin beta 1 is a cytosolic protein and acts as a cofactor in the beta-adrenergic receptor kinase (BARK) mediated desensitization of beta-adrenergic receptors. Besides the central nervous system, it is expressed at high levels in peripheral blood leukocytes, and thus the BARK/beta-arrestin system is believed to play a major role in regulating receptor-mediated immune functions. Alternatively spliced transcripts encoding different isoforms of arrestin beta 1 have been described. [provided by RefSeq, Jan 2011] (NCBI Entrez Gene Database, 408)

Genes (4):
ARRB1, ARRB2, MIR525, TXN
